GO term: beta-glucuronidase activity
Species: Arabidopsis thaliana
Database: Gene Ontology annotations
Description: Catalysis of the reaction: a beta-D-glucuronoside + H2O = an alcohol + D-glucuronate.
Identifier: GO:0004566
Parent terms: is a glucuronidase activity
Aspect: molecular function
Evidence codes: IBA biological aspect of ancestor; IDA direct assay; ISS sequence or structural similarity

Genes annotated directly (3):
- GUS1 (glucuronidase 1): enables, IBA; ISS PMID:17498920
- GUS2 (glucuronidase 2): enables, IDA PMID:18667448; IBA; ISS PMID:17498920
- GUS3 (glucuronidase 3): enables, IBA; ISS PMID:17498920
